forked DNA-dependent helicase activity (GO:0061749)
Mus musculus, miEAA, GO Annotations indirect mature

microRNAs (12):
- mmu-miR-466l-5p
- mmu-miR-466n-5p
- mmu-miR-466d-5p
- mmu-miR-871-5p
- mmu-miR-466j
- mmu-miR-466h-5p
- mmu-miR-466i-5p
- mmu-miR-466m-5p
- mmu-miR-5104
- mmu-miR-466k
- mmu-miR-669m-5p
- mmu-miR-452-3p
